Organism: Caenorhabditis elegans
Source: WormEnrichr library GO Biological Process GeneRIF
Set type: genes linked to the term through PubMed papers that mention both

Genes (10):
- exp-1 (Gamma-aminobutyric acid receptor exp-1)
- cyk-4 (Rac GTPase-activating protein 1)
- glr-1 (Glutamate receptor 1)
- nmr-1 (LITAF domain-containing protein)
- mod-1 (Serotonin-gated chloride channel mod-1)
- lgc-55 (Ligand-Gated ion Channel)
- glr-2 (Glutamate receptor 2)
- pha-4 (Defective pharyngeal development protein 4)
- snf-10 (Transporter)
- tam-1 (RING-type domain-containing protein)

Set: cellular response to salt (GO:1902075)
